Gene list: MPT_INCREASED_TUMOR_GROWTH_SIZE
Species: Mus musculus
Database: MSigDB 2026.2.Mm, tumour phenotype ontology
Description: greater than expected development of tumorous growth when compared to controls
Exact source: MP:0003721

Members (50):
Gzma Hdac11 Nr4a1 Itgb3 Fkbpl Arhgap18 Ifnar1 Map3k8 Il22ra2 Cdkn2a Rras Klhl22 Sparc Acot12 H19 B3gnt6 Pdcd1lg2 Paqr3 Kit Ifnb1 Rnf19b Apc Klf10 Plcl1 Cd226
Ticam1 Postn Wdfy4 Prf1 Stard13 Cd160 Layn Cxcl16 Adamts12 Mir122 Bub1b Ighg2c Tgm2 Cygb Sell Icam1 Mki67 Tnfsf10 Ppargc1a S1pr2 Gpr68 Lrg1 Lyg1 A4gnt Plk3
